# Hypoxia-Ischemia, Brain

Organism: Mus musculus
Source: miEAA, MNDR mature

microRNAs (35):
- mmu-miR-138-5p
- mmu-miR-16-5p
- mmu-miR-181b-5p
- mmu-miR-182-5p
- mmu-miR-186-5p
- mmu-miR-190a-5p
- mmu-miR-191-5p
- mmu-miR-1961
- mmu-miR-200b-3p
- mmu-miR-21a-5p
- mmu-miR-292a-3p
- mmu-miR-32-5p
- mmu-miR-322-5p
- mmu-miR-325-3p
- mmu-miR-328-3p
- mmu-miR-330-5p
- mmu-miR-337-3p
- mmu-miR-338-3p
- mmu-miR-339-5p
- mmu-miR-34b-5p
- mmu-miR-376a-3p
- mmu-miR-380-3p
- mmu-miR-380-5p
- mmu-miR-384-3p
- mmu-miR-429-3p
- mmu-miR-455-3p
- mmu-miR-466g
- mmu-miR-466k
- mmu-miR-467f
- mmu-miR-539-3p
- mmu-miR-582-5p
- mmu-miR-668-3p
- mmu-miR-872-5p
- mmu-miR-877-5p
- mmu-miR-879-5p
